# mmu-miR-370-3p

Organism: Mus musculus
Source: DIANA-TarBase v9

Targets supported by HITS-CLIP (1):
- Plagl2 (pleiomorphic adenoma gene-like 2)
